Organism: Homo sapiens
Source: Enrichr library Rare Diseases GeneRIF ARCHS4 Predictions
Set type: genes associated with a disease
Resource: https://www.ncbi.nlm.nih.gov/gene/about-generif

Genes (200):
AC007875.2, AC109815.2, ACTL6B, ACTN2, ADCY5, ADGRL3, AGMO, AKAP6, ANK2, ANKRD46, ANKS1B, APBB1, APLP1, ARSH, ATAT1, ATCAY, ATF7IP, ATL1, BLCAP, BMERB1, BRS3, BSCL2, C14orf132, CADM1, CASQ2,
CCDC144BP, CCDC144CP, CCDC162P, CCSER1, CD200, CDH2, CDK5R1, CELF3, CEP170, CHL1, CLASP2, CNIH3, CORIN, CRIP2, CRMP1, CSDC2, CSRNP3, CTNNA2, CTNNA3, DCC, DCLK1, DLG2, DNAAF9, DNAJB5, DNER,
DPYSL3, DPYSL4, DPYSL5, ELAVL2, ELAVL4, ENO2, ENPP7P11, EPHA3, FAM204A, FAM217A, FEZ1, FGF13, FHOD3, FNBP1L, FXYD6, GALNT16, GAP43, GDAP1L1, GNG2, GNG3, GRIA2, GRIN2B, GSTA4, HMGB1P25, HSDL1,
INA, ISLR2, JPT1, KALRN, KCNIP2, KIDINS220, KIF1B, KIF3C, KLC1, KLHL24, KLHL7, KRT8P8, LDB3, LIPT2, LSM3P2, MAGED4B, MAP2, MAPK8, MAPT, MAST1, MLLT11, MORN4, MSANTD3-TMEFF1, MYBPC3, MYLK3,
MYOM1, MYOM2, MYOZ2, MYT1L, MYZAP, NCAM1, NDRG4, NEBL, NFASC, NGRN, NOVA1, NPY6RP, NREP, NRXN1, NSG1, NSG2, OR2T3, PAK3, PANX3, PCBP4, PCDHB2, PCDHGB6, PDE4DIP, PGM2L1, PHACTR3,
PKIA, PLN, PNMA1, PNMA8A, POPDC2, PPFIA2, PPP1R12B, PSMA6P4, PTPRD, RAB3C, RBFOX2, RCAN2, RCN2, RD3L, REEP1, ROBO1, RP11-15E1.6, RP11-160N1.11, RP11-261B23.2, RP11-2H8.4, RP11-433O3.1, RP11-747H12.7, RP11-83M16.4, RP3-403A15.5, RP4-730K3.3,
RP5-1115A15.2, RPS6KL1, RTN1, RUFY3, SCN2A, SCN3A, SCN3B, SCN5A, SCRT2, SECISBP2, SEPTIN3, SERINC1, SF3A3P2, SLC17A6, SLC25A4, SLC4A3, SLC8A1, SORBS1, SORBS2, SPAG11A, SPATA31D4, SPHKAP, SPINK13, ST8SIA2, STMN2,
STMN4, STOX2, STPG2, SYT11, TAGLN3, TECRL, TERF2IP, TMEM178B, TMEM35A, TNNI3, TNNI3K, TNNT2, TRIM2, TUBA1A, TUBB2A, TUBB2B, UBE2E3, USP11, VPS26AP1, WDR47, WSB1, XPR1, YBX1P6, YWHAQ, ZNF702P

Set: Cyclic vomiting syndrome
